Organism: Bos taurus
Source: Gene Ontology annotations
Aspect: biological process
Evidence codes: IEA electronic annotation; IMP mutant phenotype; ISS sequence or structural similarity

Genes annotated directly (3):
- SCARA5 (scavenger receptor class A member 5): involved in, ISS; IEA
- SLC1A5 (solute carrier family 1 member 5): involved in, ISS; IEA
- MSR1 (macrophage scavenger receptor 1): involved in, IMP PMID:11785981

Genes annotated directly: involved in, IEA (5):
- CDADC1 (cytidine and dCMP deaminase domain containing 1)
- PNPT1 (polyribonucleotide nucleotidyltransferase 1)
- PXDN (peroxidasin)
- SIGMAR1 (sigma non-opioid intracellular receptor 1)
- STEAP4 (STEAP4 metalloreductase)

GO term: protein homotrimerization
The formation of a protein homotrimer, a macromolecular structure consisting of three noncovalently associated identical subunits.
Identifier: GO:0070207
Synonyms: protein homotrimer assembly; protein homotrimer biosynthesis; protein homotrimer biosynthetic process; protein homotrimer formation
Parent terms: is a protein homooligomerization; is a protein trimerization
